combined pituitary hormone deficiency 3
Rattus norvegicus, Alliance of Genome Resources disease annotations

A combined pituitary hormone deficiency that has material basis in homozygous mutation in the LHX3 gene on chromosome 9q34.

Identifier: DOID:0061021
Synonyms: COMBINED PITUITARY HORMONE DEFICIENCY TYPE 3; combined pituitary hormone deficiency with rigid cervical spine; CPHD3; NON-ACQUIRED COMBINED PITUITARY HORMONE DEFICIENCY; Non-acquired combined pituitary hormone deficiency-deafness-rigid cervical spine syndrome; NON-ACQUIRED COMBINED PITUITARY HORMONE DEFICIENCY WITH SPINE ABNORMALITIES
Parent terms: is a autosomal recessive disease; is a sensorineural hearing loss; is a combined pituitary hormone deficiency
Evidence codes: IEA electronic annotation

Associated genes (1):
- Lhx3 (LIM homeobox 3): implicated via orthology, IEA based on LHX3 (Hsa)
